Organism: Caenorhabditis elegans
Source: WormEnrichr library Phenotypes WormBase 2018
Set type: genes associated with a phenotype

Genes (130):
daf-7, aha-1, clk-1, rme-2, C30H6.9, Y57E12AL.6, pcyt-1, lin-59, mdt-15, eif-2Bdelta, tbp-1, daf-14, eat-6, lid-1, unc-40, fem-1, klo-1, daf-18, hsp-4, mce-1, utx-1, frh-1, gas-1, mdt-6, fat-2,
duox-2, cbp-1, mlt-10, R13H8.5, daf-11, eef-1A.1, pdp-1, xbp-1, set-16, brf-1, clec-178, daf-12, eef-2, F59G1.13, elt-2, aptf-1, F59G1.10, let-363, F59G1.4, ZK355.8, sek-1, mdt-22, klo-2, hus-1, skn-1,
eef-1G, lin-15A, daf-15, R13H8.4, pha-4, atgl-1, lin-15B, hpl-2, kri-1, prp-8, vhl-1, glp-1, nuo-6, unc-119, cdf-2, npr-35, unc-85, ubl-5, eif-1, hsp-6, sel-8, Y60C6A.2, R13H8.3, ell-1, mtl-2,
gld-1, F59G1.12, dve-1, hif-1, hlh-11, spg-7, mes-4, pmk-1, atfs-1, mafr-1, tlf-1, T08G5.1, metr-1, lin-4, sup-26, egl-15, hsp-60, haf-1, dlc-1, fat-6, pigb-1, C45E1.5, nhr-10, sbp-1, T27A1.3,
hlh-30, glp-4, cye-1, elo-2, cep-1, ada-2, ifg-1, smf-3, eef-1B.1, eef-1A.2, pptr-1, hsf-1, eif-1.A, odr-7, atf-6, sams-1, fat-7, zip-2, bli-3, cdk-9, nhr-49, mdl-1, chk-1, nhr-64, daf-16,
pept-1, smk-1, rab-10, ire-1, pek-1

Set: mRNA levels reduced WBPhenotype:0000137
